GO term: barbed-end actin filament capping
Species: Saccharomyces cerevisiae S288C
Database: Gene Ontology annotations
Description: The binding of a protein or protein complex to the barbed (or plus) end of an actin filament, thus preventing the addition, exchange or removal of further actin subunits.
Identifier: GO:0051016
Synonyms: barbed-end actin capping activity; barbed-end F-actin capping activity; plus-end actin filament capping activity; plus-end F-actin capping activity
Parent terms: is a actin filament capping
Aspect: biological process
Evidence codes: IBA biological aspect of ancestor; IDA direct assay; IEA electronic annotation; IMP mutant phenotype

Genes annotated directly (8):
- ABP1 (Abp1p): involved in, IMP PMID:23333351
- BNI1 (formin BNI1): involved in, IDA PMID:14561409; IEA
- CAP1 (Cap1p): involved in, IDA PMID:1315784; IDA PMID:14769858; IEA; IBA
- BNR1 (formin BNR1): involved in, IDA PMID:15923184; IEA
- AIP1 (Aip1p): involved in, IMP PMID:23333351
- TWF1 (twinfilin TWF1): involved in, IBA
- AIM3 (Aim3p): involved in, IMP PMID:23333351; IEA
- CAP2 (F-actin-capping protein subunit beta): involved in, IDA PMID:1315784; IDA PMID:14769858; IEA; IBA

Complexes and other annotated entities (1):
- F-actin capping protein complex: involved in, IDA PMID:14769858
